Organism: Mus musculus
Source: miEAA, miRWalk GO mature

microRNAs (7):
mmu-miR-15a-5p, mmu-miR-17-5p, mmu-miR-181a-5p, mmu-miR-190a-5p, mmu-miR-340-5p, mmu-miR-425-5p, mmu-miR-9-5p

microRNA set: GO0010008 endosome membrane
